GO term: response to vitamin D
Species: Macaca mulatta
Database: Gene Ontology annotations
Description: Any process that results in a change in state or activity of a cell or an organism (in terms of movement, secretion, enzyme production, gene expression, etc.) as a result of a vitamin D stimulus.
Identifier: GO:0033280
Synonyms: response to calciferol
Parent terms: is a response to vitamin; is a response to lipid; is a response to oxygen-containing compound
Child terms with annotated genes: cellular response to vitamin D (6)
Aspect: biological process
Evidence codes: IBA biological aspect of ancestor; IEA electronic annotation

Genes annotated directly (5):
- ALPL (alkaline phosphatase, biomineralization associated): involved in, IEA
- CDKN2D (cyclin dependent kinase inhibitor 2D): involved in, IEA
- CYP27B1 (cytochrome P450 family 27 subfamily B member 1): involved in, IBA; IEA
- CYP24A1 (cytochrome P450 family 24 subfamily A member 1): involved in, IBA; IEA
- SPP1 (secreted phosphoprotein 1): involved in, IEA

Further genes annotated to more specific terms (5):
- FES (FES proto-oncogene, tyrosine kinase)
- NCOA3 (nuclear receptor coactivator 3)
- SFRP1 (secreted frizzled related protein 1)
- CDON (cell adhesion associated, oncogene regulated)
- VDR (vitamin D receptor)
